# CAPSAICIN

Organism: Homo sapiens
Source: DGIdb

Targets (16):
- ABCB1 (ATP binding cassette subfamily B member 1): NCI
- ALDH1A1 (aldehyde dehydrogenase 1 family member A1): DTC
- BDNF (brain derived neurotrophic factor): NCI
- CFTR (CF transmembrane conductance regulator): activator; GuideToPharmacology
- CYP1A2 (cytochrome P450 family 1 subfamily A member 2): NCI
- CYP3A4 (cytochrome P450 family 3 subfamily A member 4): DTC
- EPOR (erythropoietin receptor): NCI
- GFAP (glial fibrillary acidic protein): NCI
- LIF (LIF interleukin 6 family cytokine): NCI
- NFE2L2 (NFE2 like bZIP transcription factor 2): DTC, NCI
- NT5E (5'-nucleotidase ecto): NCI
- NTF3 (neurotrophin 3): NCI
- PCNA (proliferating cell nuclear antigen): NCI
- RNASEH2A (ribonuclease H2 subunit A): NCI
- SCG5 (secretogranin V): NCI
- TRPV1 (transient receptor potential cation channel subfamily V member 1): activator, potentiator; ChEMBL, DTC, GuideToPharmacology, TTD, TdgClinicalTrial
